Organism: Bos taurus
Source: Gene Ontology annotations
Aspect: molecular function
Evidence codes: IEA electronic annotation

Genes annotated directly (2):
- TUBB3 (tubulin beta 3 class III): enables, IEA
- DSCAM (DS cell adhesion molecule): enables, IEA

GO term: netrin receptor binding
Binding to a netrin receptor.
Identifier: GO:1990890
Parent terms: is a signaling receptor binding
